Organism: Homo sapiens
Source: miEAA, miRTarBase mature

microRNAs (56):
hsa-miR-10a-3p, hsa-miR-1275, hsa-miR-1296-3p, hsa-miR-1321, hsa-miR-2276-5p, hsa-miR-302c-5p, hsa-miR-339-5p, hsa-miR-3679-3p, hsa-miR-3925-3p, hsa-miR-4271, hsa-miR-4428, hsa-miR-4433a-3p, hsa-miR-4433b-3p, hsa-miR-4446-5p, hsa-miR-4447, hsa-miR-4472, hsa-miR-4481, hsa-miR-4510, hsa-miR-4525, hsa-miR-4533, hsa-miR-4665-5p, hsa-miR-4723-5p, hsa-miR-4725-3p, hsa-miR-4739, hsa-miR-4745-5p,
hsa-miR-4747-5p, hsa-miR-4756-5p, hsa-miR-4779, hsa-miR-495-3p, hsa-miR-5010-5p, hsa-miR-5196-5p, hsa-miR-552-5p, hsa-miR-5584-3p, hsa-miR-5688, hsa-miR-5698, hsa-miR-6127, hsa-miR-6129, hsa-miR-6130, hsa-miR-6133, hsa-miR-625-5p, hsa-miR-642a-5p, hsa-miR-665, hsa-miR-6748-3p, hsa-miR-6758-5p, hsa-miR-6780b-5p, hsa-miR-6783-5p, hsa-miR-6825-5p, hsa-miR-6870-5p, hsa-miR-6873-5p, hsa-miR-6892-3p,
hsa-miR-7-1-3p, hsa-miR-7-2-3p, hsa-miR-7106-5p, hsa-miR-7111-5p, hsa-miR-765, hsa-miR-766-3p

microRNA set: SIX3
